Compound: VITAMIN D
Species: Homo sapiens
Database: DGIdb

Targets (13):
- BGLAP (bone gamma-carboxyglutamate protein): NCI
- CASR (calcium sensing receptor): NCI
- CYP24A1 (cytochrome P450 family 24 subfamily A member 1): NCI
- GC (GC vitamin D binding protein): NCI
- GCG (glucagon): NCI
- GTF2B (general transcription factor IIB): NCI
- HMOX1 (heme oxygenase 1): NCI
- ICAM3 (intercellular adhesion molecule 3): NCI
- IFI27 (interferon alpha inducible protein 27): NCI
- IL1R1 (interleukin 1 receptor type 1): NCI
- PHEX (phosphate regulating endopeptidase X-linked): NCI
- PTPRZ1 (protein tyrosine phosphatase receptor type Z1): NCI
- VDR (vitamin D receptor): NCI
